Disease: Meckel syndrome 9
Species: Mus musculus
Database: Alliance of Genome Resources disease annotations
Description: A Meckel syndrome that has material basis in compound heterozygous mutation in the B9D1 gene on chromosome 17p11.2.
Identifier: DOID:0061294
Synonyms: Meckel Syndrome, Type 9; MKS9
Parent terms: is a autosomal recessive disease; is a Meckel syndrome
Evidence codes: IEA electronic annotation

Associated genes (1):
- B9d1 (B9 protein domain 1): implicated via orthology, IEA based on B9D1 (Hsa)
